putrescine oxidase activity
Macaca mulatta, Gene Ontology annotations

Catalysis of the reaction: H2O + O2 + putrescine = 4-aminobutanal + H2O2 + NH4+.

Identifier: GO:0050232
Synonyms: putrescine:oxygen oxidoreductase (deaminating)
Parent terms: is a diamine oxidase activity
Aspect: molecular function
Evidence codes: IEA electronic annotation

Genes annotated directly (1):
- AOC1 (amine oxidase copper containing 1): enables, IEA
